Cell type: Type II pneumocyte, Undefined
Species: Homo sapiens
Database: CellMarker 2.0
Cell Ontology: CL:0002063
Papers: A comparative study of the isolation of type II epithelial cells from rat, hamster, pig and human lung tissue. Methods in cell science : an official journal of the Society for In Vitro Biology 2000 (PMID 10733256)
Tissue: Undefined
Condition: normal

Marker genes (1):
- Alkaline phosphatase: experiment (PMID 10733256)
